GO term: rhombomere 6 development
Species: Rattus norvegicus
Database: Gene Ontology annotations
Description: The process whose specific outcome is the progression of rhombomere 6 over time, from its formation to the mature structure. Rhombomeres are transverse segments of the developing rhombencephalon. Rhombomeres are lineage restricted, express different genes from one another, and adopt different developmental fates. Rhombomeres are numbered in anterior to posterior order.
Identifier: GO:0021572
Parent terms: is a rhombomere development
Aspect: biological process
Evidence codes: ISO sequence orthology

Genes annotated directly (1):
- Mafb (MAF bZIP transcription factor B): acts upstream of or within, ISO
